Organism: Xenopus tropicalis
Source: Gene Ontology annotations
Aspect: biological process
Evidence codes: IBA biological aspect of ancestor; IEA electronic annotation; IMP mutant phenotype; ISS sequence or structural similarity

Genes annotated directly (4):
- aplnr (apelin receptor): acts upstream of or within, ISS
- hhex (hematopoietically expressed homeobox): acts upstream of or within, ISS
- rasip1 (Ras interacting protein 1): acts upstream of or within positive effect, IMP PMID:19272373
- ackr3 (atypical chemokine receptor 3): acts upstream of or within, IEA

Genes annotated directly: involved in, IBA (4):
ccm2, nrp1, sox17a, sox18

GO term: vasculogenesis
The differentiation of endothelial cells from progenitor cells during blood vessel development, and the de novo formation of blood vessels and tubes.
Identifier: GO:0001570
Synonyms: vascular morphogenesis
Parent terms: is a cell differentiation; part of blood vessel morphogenesis
